# negative regulation of receptor-mediated endocytosis involved in cholesterol transport

Organism: Macaca mulatta
Source: Gene Ontology annotations
Aspect: biological process
Evidence codes: IEA electronic annotation

Any process that stops, prevents or reduces the frequency, rate or extent of receptor-mediated endocytosis involved in cholesterol transport.

Genes annotated directly (1):
- PCSK9 (proprotein convertase subtilisin/kexin type 9): involved in, IEA

Identifier: GO:1905601
Synonyms: down regulation of receptor-mediated endocytosis involved in cholesterol transport; down-regulation of receptor-mediated endocytosis involved in cholesterol transport; downregulation of receptor-mediated endocytosis involved in cholesterol transport
Parent terms: is a negative regulation of intracellular cholesterol transport; is a negative regulation of receptor-mediated endocytosis
Regulates: negatively regulates receptor-mediated endocytosis involved in cholesterol transport
